membrane lipid catabolic process
Homo sapiens, Harmonizome dataset GO Biological Process Annotations 2015

The chemical reactions and pathways resulting in the breakdown of membrane lipids, any lipid found in or associated with a biological membrane. (Gene Ontology, GO_0046466)

Link: http://amigo.geneontology.org/amigo/term/GO:0046466
Set type: biological process

Genes (23):
- NEU3 (neuraminidase 3)
- ACER1 (alkaline ceramidase 1)
- NEU4 (neuraminidase 4)
- SGPL1 (sphingosine-1-phosphate lyase 1)
- SMPDL3A (sphingomyelin phosphodiesterase acid like 3A)
- SMPDL3B (sphingomyelin phosphodiesterase acid like 3B)
- NEU2 (neuraminidase 2)
- GBA2 (glucosylceramidase beta 2)
- GBA3 (glucosylceramidase beta 3 (gene/pseudogene))
- CYP1B1 (cytochrome P450 family 1 subfamily B member 1)
- GM2A (ganglioside GM2 activator)
- NAGA (alpha-N-acetylgalactosaminidase)
- GALC (galactosylceramidase)
- ENPP7 (ectonucleotide pyrophosphatase/phosphodiesterase 7)
- PNLIPRP2 (pancreatic lipase related protein 2 (gene/pseudogene))
- GBA1 (glucosylceramidase beta 1)
- PPT1 (palmitoyl-protein thioesterase 1)
- SPHK1 (sphingosine kinase 1)
- SMPD4 (sphingomyelin phosphodiesterase 4)
- GLA (galactosidase alpha)
- HEXB (hexosaminidase subunit beta)
- SMPD3 (sphingomyelin phosphodiesterase 3)
- SMPD1 (sphingomyelin phosphodiesterase 1)
